Organism: Homo sapiens
Source: ChEA3 tissue library, hematopoietic
Content: genes co-expressed with the factor in samples of this tissue

Co-expressed genes (300):
POU4F1, TRH, RUNX1T1, CACNA2D2, ADRA2C, AC005077.14, SIPA1L2, CCDC188, SBK2, MAN1A1, KDM4B, NTNG2, KPNA7, MAPK15, E2F6P4, HAL, IGKV1-22, CLEC2L, MSLNL, FAM81A, ORAI2, AQP12B, SBK3, PALM, OR56A5,
CYLC1, TAS2R2, SOX3, AQP12A, ASCL3, MLNR, RP3-431A14.4, PRAMEF10, ARHGAP36, RAB44, VN1R92P, RP11-272G22.1, USP9YP27, IGHVIII-67-2, CPXCR1, SPANXN3, CYCSP8, AC006133.7, CT476828.1, CT476828.10, CT476828.12, CT476828.13, CT476828.14, CT476828.16, CT476828.17,
CT476828.18, CT476828.19, CT476828.2, CT476828.23, CT476828.24, CT476828.25, CT476828.3, CT476828.4, CT476828.6, CT476828.9, OR10J7P, RP11-93K22.7, TUBB8P5, H2AB3, PGAM1P9, CST11, OR2M7, FOXL1, RAB28P3, SLC20A1P1, RP11-56P9.8, FSHB, DPP3P1, DLL3, RP11-7G12.2,
DUX4L8, PNLIP, OR4D10, EEF1A1P40, MTND4P31, VN1R34P, SSU72L4, CA15P2, RP11-118M12.1, LMAN1L, RP11-795A2.3, RP11-305A4.5, MTHFR, RP13-26D14.2, MYRF, OR7E125P, ADAM3B, OR11K2P, TPSAB1, STPG3, GPR152, PGAM5, FAM166AP9, OR6C70, TMEM202,
C11orf16, MBD3L4, PTX4, TPSD1, TRBV25OR9-2, SLC22A7, SLC9B1P3, AMN, OR56B3P, MTND4P11, CHCHD2P5, RP11-28O3.1, RP11-386G11.11, SLC6A13, RP11-498E11.2, ROBO1, OR10G2, USP9YP30, COX6CP5, APOL5, CTB-186H2.2, RP11-536C10.2, FTHL18P, RP11-336A10.7, RP3-437C15.2,
UGT1A5, RPL23AP40, AP1B1, DUX4L20, DUX4L22, DUX4L23, DUX4L24, TRBV21OR9-2, RP11-852E15.1, SLC75A1, FTH1P27, AC010731.4, TMEM97P1, DUX4L25, PCDHGB3, RP11-81M19.3, OR1F2P, OR7E96P, CTC-457E21.10, RXFP2, RP11-275N1.3, CLUHP5, RP11-359H3.4, CH507-236L23.5, TOMM22P1,
OR4C1P, CTD-2535P7.1, HNRNPCP9, CTD-2266L18.1, RP11-64D22.5, KLRG2, RP11-481N16.1, ABCG8, IL34, MTCO2P25, DBX2, TIMP4, SIGLEC18P, KRT8P38, OR5BH1P, RP11-549B18.3, RP1-66C13.4, C2CD4D, LL22NC03-102D1.16, BRD7P6, MSLN, RP11-368J21.3, LALBA, RP3-419C19.2, SLC24A3,
IGHVII-43-1D, KAAG1, C9orf57, SLC5A10, PLCG1, MTCYBP31, SLC45A3, IMPDH1P6, YBX1P5, LCN1, RP11-328J14.2, CH507-9B2.9, LGALS13, RP4-740C4.5, RP11-160N1.11, SHC1, HSPD1P3, KARS1P2, RP11-731C17.1, SLC34A3, HYAL2, MBD3L3, CD6, HLA-P, HOXD3,
CCDC89, GMPSP1, LONRF2P2, PPATP2, TUBBP8, PITPNM1, GPR78, GS1-259H13.7, PLK5, SLCO5A1, OSTN, TRIM51DP, BMP3, COX5BP2, DIPK1B, YPEL5P1, RP11-809H16.3, OR4U1P, RPL35AP15, HNRNPDLP4, PKD1P5, HTR1A, PADI3, PGAM1P4, KB-1269D1.8,
RP11-489C13.1, CACNA1H, CTBP2P1, OTOA, RP11-707M1.7, CICP11, OR10H3, NXPE2, OACYLP, CYB5AP5, TRBV6-9, AL121657.4, AC007742.3, ELOCP26, NIP7P2, TTC4P1, RP1-8B22.2, SCCPDH, IL36A, FNDC3B, RP11-616M22.9, HM190170.1, TMEM139, NIPA2P1, CDC37,
RP4-593M8.1, COL14A1, MTND5P18, ENPP7P7, SAP30L, RP11-846F4.11, RSPO3, ITIH6, CSN1S1, RP11-30M20.1, PHB1P11, OR7E157P, CTC-281F24.5, THUMPD1P1, PCDHGB2, RP11-404F10.6, CPXM1, PTCHD3, BAIAP3, KRT74, TEKTL1, ELANE, RAC1P1, RP11-62L10.1, CTD-2014N11.3,
RP11-572M11.2, OTOP1, CT83, OR52E2, HIGD1AP10, GFI1, UBALD1, TRIM64DP, GRK2, KRT18P45, IGKV2-23, SCML2P1, PCBP3, SLC17A9, RP11-231C18.3, TPPP, IL36G, DPP3P2, RP11-506H20.2, SPTLC1P3, OR1L6, ENTR1P1, UQCRC2P1, CLEC9A, RPS2P25

Transcription factor: IRX6 (iroquois homeobox 6)
